KCNIP1-OT1
Homo sapiens, Enrichr library lncHUB lncRNA Co-Expression

Set type: genes whose expression correlates most with the named gene across public RNA-seq samples
Resource: https://amp.pharm.mssm.edu/lnchub/

Genes (100):
- ACTA2 (actin alpha 2, smooth muscle)
- FBXO32 (F-box protein 32)
- ITGB1BP2 (integrin subunit beta 1 binding protein 2)
- POPDC2 (popeye domain cAMP effector 2)
- MSRB3 (methionine sulfoxide reductase B3)
- PALLD (palladin, cytoskeletal associated protein)
- PLN (phospholamban)
- BAG2 (BAG cochaperone 2)
- GIPC3 (GIPC PDZ domain containing family member 3)
- SORBS1 (sorbin and SH3 domain containing 1)
- MYH11 (myosin heavy chain 11)
- SGCA (sarcoglycan alpha)
- PPP1R14A (protein phosphatase 1 regulatory inhibitor subunit 14A)
- PCSK7 (proprotein convertase subtilisin/kexin type 7)
- ARHGAP10 (Rho GTPase activating protein 10)
- CACNA1C (calcium voltage-gated channel subunit alpha1 C)
- DMPK (DM1 protein kinase)
- KCNMA1 (potassium calcium-activated channel subfamily M alpha 1)
- DACT3 (dishevelled binding antagonist of beta catenin 3)
- TCF23 (transcription factor 23)
- ACTG2 (actin gamma 2, smooth muscle)
- KCNMB1 (potassium calcium-activated channel subfamily M regulatory beta subunit 1)
- ADCY5 (adenylate cyclase 5)
- CDC42EP3 (CDC42 effector protein 3)
- ASB2 (ankyrin repeat and SOCS box containing 2)
- MAP3K20 (mitogen-activated protein kinase kinase kinase 20)
- POPDC1 (popeye domain cAMP effector 1)
- ILK (integrin linked kinase)
- RAB9B (RAB9B, member RAS oncogene family)
- RAP1A (RAP1A, member of RAS oncogene family)
- GID4 (GID complex subunit 4 homolog)
- SPOP (speckle type BTB/POZ protein)
- FERMT2 (FERM domain containing kindlin 2)
- CFL2 (cofilin 2)
- TPM2 (tropomyosin 2)
- RAB23 (RAB23, member RAS oncogene family)
- FILIP1 (filamin A interacting protein 1)
- FNBP1 (formin binding protein 1)
- TAGLN (transgelin)
- LMOD1 (leiomodin 1)
- SPEG (striated muscle enriched protein kinase)
- LSM11 (LSM11, U7 small nuclear RNA associated)
- PRUNE2 (prune homolog 2 with BCH domain)
- VCL (vinculin)
- CALD1 (caldesmon 1)
- PGM5 (phosphoglucomutase 5)
- PDZRN3 (PDZ domain containing ring finger 3)
- KANK2 (KN motif and ankyrin repeat domains 2)
- TAF10 (TATA-box binding protein associated factor 10)
- ANGPTL1 (angiopoietin like 1)
- DSTN (destrin, actin depolymerizing factor)
- FILIP1L (filamin A interacting protein 1 like)
- DES (desmin)
- AOC3 (amine oxidase copper containing 3)
- ACTN1 (actinin alpha 1)
- SYNPO2 (synaptopodin 2)
- JPH2 (junctophilin 2)
- MYL9 (myosin light chain 9)
- FBXL22 (F-box and leucine rich repeat protein 22)
- FLNA (filamin A)
- GPR21 (G protein-coupled receptor 21)
- HMCN2 (hemicentin 2)
- RASL12 (RAS like family 12)
- TRPC4 (transient receptor potential cation channel subfamily C member 4)
- LPP (LIM domain containing preferred translocation partner in lipoma)
- CASQ2 (calsequestrin 2)
- TSHB (thyroid stimulating hormone subunit beta)
- CSRP1 (cysteine and glycine rich protein 1)
- SVIL (supervillin)
- NIBAN1 (niban apoptosis regulator 1)
- DMD (dystrophin)
- TPM1 (tropomyosin 1)
- PDLIM7 (PDZ and LIM domain 7)
- MYLK (myosin light chain kinase)
- ITGA7 (integrin subunit alpha 7)
- PTGES3L (prostaglandin E synthase 3 like)
- MRGPRF (MAS related GPR family member F)
- FLNC (filamin C)
- C8orf88 (chromosome 8 open reading frame 88)
- PDLIM3 (PDZ and LIM domain 3)
- ALDH1B1 (aldehyde dehydrogenase 1 family member B1)
- NDE1 (nudE neurodevelopment protein 1)
- RBPMS (RNA binding protein, mRNA processing factor)
- DIXDC1 (DIX domain containing 1)
- SYNM (synemin)
- IRAG1 (inositol 1,4,5-triphosphate receptor associated 1)
- SERTM2 (serine rich and transmembrane domain containing 2)
- PPP1R12A (protein phosphatase 1 regulatory subunit 12A)
- FOXN3 (forkhead box N3)
- ITGA8 (integrin subunit alpha 8)
- MYOCD (myocardin)
- PPP1R12B (protein phosphatase 1 regulatory subunit 12B)
- TSPAN2 (tetraspanin 2)
- EOGT (EGF domain specific O-linked N-acetylglucosamine transferase)
- CNN1 (calponin 1)
- SMTN (smoothelin)
- SLMAP (sarcolemma associated protein)
- TGFB1I1 (transforming growth factor beta 1 induced transcript 1)
- NEXN (nexilin F-actin binding protein)
- NEURL1B (neuralized E3 ubiquitin protein ligase 1B)
